BL4923 (TRIM29)
Homo sapiens, Harmonizome dataset NURSA Protein Complexes

Set type: protein complex
Association: protein-protein complex associations by identification of protein in complex recovered using IP-MS
Measurement: protein complex by immuno-precipitation followed by mass spectrometry

Genes (351):
ACTB ACTC1 ACTG1 ACTG2 ACTL6A AHNAK AHSA1 AKAP8 ALDOA ALYREF ANAPC7 ANKRD62 ANLN ANP32B ANXA2 API5 ARHGEF1 ARHGEF2 ASH2L ASXL2 ATAD5 BAZ1B BIN1 BLM BYSL
CAD CAND1 CCAR2 CCT2 CCT4 CCT6A CCT7 CDC42EP4 CDC7 CDCA5 CDK13 CDK9 CEP170 CHD5 CHD7 CHD8 CHD9 CKAP5 CLASP1 CLASP2 CNOT1 CNOT12 CNOT9 COPA COPZ1
CPSF1 CSE1L CSNK2A1 CSNK2A2 DCD DDB1 DDIT4 DDX17 DDX19A DDX23 DDX39A DDX3X DDX46 DDX5 DDX52 DHX9 DIAPH2 DIAPH3 DIDO1 DNAJA1 DNM2 DPY30 DSP DYNLL2 ECT2
EEF1A1 EEF1A2 EEF1D EFTUD2 EIF4A1 EIF4A2 EIF4A3 EIF4G1 ELOA ELOC EMSY ENO1 EP400 EPRS1 ERCC5 EXOSC6 FANCI FASN FHOD1 FIP1L1 FNBP4 FUBP1 FUS GAPDH GAPVD1
GATAD2B GCN1 GIGYF2 GRIPAP1 GTF2I GTF2IRD2B GTF3C1 H2AC7 H4C1 HCFC1 HCFC2 HDAC1 HDGF HEATR1 HLTF HMBOX1 HNRNPA0 HNRNPA1 HNRNPA2B1 HNRNPA3 HNRNPAB HNRNPD HNRNPF HNRNPH1 HNRNPH2
HNRNPK HNRNPM HNRNPR HNRNPU HRNR HSP90AA1 HSP90AB1 HSPA1B HSPA1L HSPA2 HSPA4 HSPA5 HSPA6 HSPA8 HSPB1 HSPH1 HYOU1 INTS1 INTS3 IQGAP1 KHDRBS1 KIF23 KIFC1 KPNA1 KPNA6
KPNB1 LDHA LDHB LMNA LMO7 LOC100129098 MAD1L1 MAGED2 MAP2K1 MAP2K2 MAP7 MASTL MATR3 MDC1 MED15 MKI67 MLH1 MOB1A MSH6 MYH3 NAT10 NCAPD3 NCAPG NCOA6 NCOR1
NCOR2 NEB NES NFIA NFIB NFIC NFRKB NHP2 NIPBL NOLC1 NONO NPM1 NUCLEOLIN NUMA1 NUP153 OXSR1 PAK1IP1 PARP1 PAXIP1 PBRM1 PCBP1 PCBP2 PDCD10 PDS5A PELP1
PFKP PHF8 PIAS1 PIAS4 PKM PKP3 PLOD1 PNO1 POLDIP3 POLR1A POLR1C POLR1E PRDX1 PRKDC PRPF19 PRPF40A PRPF6 PRPF8 PRRC2A PTBP1 PTGFRN PTMA PUF60 QSER1 RAC2
RACGAP1 RAD50 RAN RAVER1 RBBP5 RBBP7 RBM15 RBM25 RBM39 RBM4 RBM7 RFC1 RFC2 RFC3 RFC4 RFC5 RFX7 RIF1 RPLP0 RPRD2 RPS13 RPS14 RPS19 RPS3 RPS4Y1
RPS5 RPS8 RRBP1 RRP12 RUVBL1 RUVBL2 RXRB S100P SCAF11 SCAF4 SCAF8 SEPTIN2 SEPTIN7 SEPTIN9 SET SF3B1 SF3B2 SF3B3 SFMBT2 SFPQ SLC12A7 SLTM SMARCA4 SMARCA5 SMARCC2
SMC1A SMC2 SMC3 SMCHD1 SNAPC4 SNRNP200 SNRNP27 SNRPA1 SNRPD1 SNRPD3 SNRPN SOD1 SP1 SPAG5 SRRM2 STAG1 SUGP2 SYDE1 SYMPK TAF10 TARDBP TBL1XR1 TCOF1 TCP1 TFRC
TICRR TLN1 TMPO TNN TOGARAM2 TOP2A TOP2B TOPBP1 TPI1 TPR TPX2 TRIM28 TRIM29 TRIP13 TRPC5 TRRAP TUBA1B TUBA1C TUBA3E TUBA4A TUBB TUBB2A TUBB4B TUBB6 TUBB7P
U2AF1 U2AF2 UBA1 UBA52 UBAP2L UBR5 UBTF VIM WAPL WDR36 WDR5 WIZ WRNIP1 WTAP XRCC5 XRN1 YWHAB YWHAE YWHAG YWHAQ ZBTB21 ZBTB33 ZFR ZNF318 ZNF580
ZNF598
